Gm16188
Mus musculus, miEAA, NPInter mature

microRNAs (6):
mmu-miR-5127, mmu-miR-532-5p, mmu-miR-138-5p, mmu-miR-882, mmu-miR-185-5p, mmu-miR-3473a
